Transcription factor: MEF2B (myocyte enhancer factor 2B) (part 2 of 3)
Species: Homo sapiens
Database: UniBind robust binding sites
Method: ChIP-seq peaks with a well-placed motif match, within 1000 bases of a transcription start site; from most of the collection's experiments

Genes with a site, most supported first, continued:
LOC124900526 NAB1 AC006460.2 AC005540.1 ENSG00000227946 NDUFS1 EEF1B2 CMKLR2 CRYGEP TMBIM1 TUBA4B RHBDD1 SP100 GCSIR UBE2F RASSF2 GPCPD1 MKKS SLX4IP MACROD2 RRBP1 LINC00652 APMAP AL035661.2 ABHD12
RALY RALY-AS1 RBM39 CNBD2 EPB41L1 TLDC2 PPP1R16B CHD6 AL035447.1 RNU6ATAC38P CTSA NEURL2 CD40 TP53RK ENSG00000271784 ENSG00000224565 RNF114 ENSG00000231265 SALL4 MIR4756 CTSZ PHACTR3 AL121845.4 AL121581.2 MIR99AHG
AP000432.1 C21orf91 MIR155 JAM2 MAP3K7CL CFAP298 CFAP298-TCP10L SON ENSG00000159216 HLCS RIPK4 ENSG00000289513 UMODL1 LINC01679 GP1BB PPM1F ENSG00000224086 TOP3B LOC124905170 SMARCB1 TFIP11 TFIP11-DT Z99774.1 MIATNB ENSG00000275942
ENSG00000276991 AL096701.3 YWHAH YWHAH-AS1 APOL6 AL022313.3 PDXP-DT PDXP POLR2F-AS1 Z98749.1 DMC1 LOC107985563 RPL3 SNORD43 ADSL ENSG00000284431 ENSG00000184068 CENPM SMDT1 LOC101927344 PARVB AL008718.2 TBC1D22A LOC124906209 ENSG00000226022
MTMR14 TADA3 ARPC4 ARPC4-TTLL3 HACL1 BTD TOP2B MIR4442 AC096921.2 GADL1 CMTM6 CLASP2 ENSG00000284669 ENSG00000280173 MAP4 CACNA1D ARHGEF3-AS1 ATXN7 PRICKLE2-AS3 SAMMSON MTCO3P47 ABRAXAS1P1 CD47 DZIP3 CCDC80
AC093010.2 ARHGAP31 AC126182.3 STXBP5L HCLS1 RNU6-230P SLC12A8 LOC105374088 H1-10 ENSG00000206417 HMGB3P14 AMOTL2 AC018450.1 ENSG00000240216 TM4SF1 TM4SF1-AS1 RNU6-720P TSC22D2 SERP1 EIF2A ENSG00000244265 MBNL1 MBNL1-AS1 SLC33A1 ENSG00000284952
LOC105374174 TIPARP LINC00886 IQCJ-SCHIP1 LOC124900554 PDCD10 SERPINI1 TERC Telomerase-vert LINC00578 LINC02015 KCNMB3 KLHL24 ABCC5-AS1 TRA2B EIF4A2 RTP1 HES1 ENSG00000289385 CPN2 LSG1 PPP1R2 NSG1 RPL10AP7 NCAPG
DCAF16 AC133961.1 TBC1D1 TLR10 TLR6 SMIM14 SMIM14-DT ENSG00000249019 RHOH CRACD REST YTHDC1 ANTXR2 HNRNPD ENSG00000272677 ENOPH1 ARHGAP24 HSD17B11 HSP90AB3P BANK1 ENSG00000246560 GSTCD INTS12 EGF ENSG00000145391
AC112236.2 TBC1D9 ENSG00000273472 ENSG00000151611 FBXW7 ENSG00000248571 TRIM2 ENSG00000288637 AC074194.1 AC116351.2 DAP DAP-DT BASP1 BASP1-AS1 AMACR ENSG00000289791 AC008957.2 NIPBL NIPBL-DT RICTOR ENSG00000289196 AC114977.2 SELENOP ENSG00000251131 ANXA2R
PARP8 ENSG00000289056 SETD9 GPBP1 LNCBRM IPO11 ENSG00000247993 ENSG00000213755 RNU6-606P CETN3 CETN3-AS1 NR2F1 GLRX ENSG00000250362 CAST LNPEP GIN1 PPIP5K2 PJA2 SNX2 ZNF608 LOC105379158 ENSG00000248752 LMNB1 LMNB1-DT
PPP2CA CDKL3 UBE2B ENSG00000273345 AC005355.1 PKD2L2 ENSG00000250159 FAM13B HSPA9 ENSG00000280987 SNHG4 HARS2 HARS1 RELL2 SPRY4 LINC01844 C5orf46 SH3TC2 MIR584 SH3TC2-DT CD74 LARP1 CNOT8 RNF145 SLU7
HMMR AC008705.2 DOK3 RUFY1 LINC01962 ENSG00000232654 AL138831.2 ENSG00000288904 ENSG00000220446 BLOC1S5 BLOC1S5-TXNDC5 NEDD9 LOC100130357 MCUR1 ENSG00000289958 ENSG00000234261 ATXN1 ENSG00000229931 ENSG00000289863 H4C1 H3C2 H4C3 H1-4 H4C4 H2AC7
ENSG00000282988 H4C8 ENSG00000289447 H3C9P HCG11 ABT1 H2BC12 ZNF184 AL021918.5 H1-5 H3C11 AL358933.1 ZSCAN16-AS1 SCAND3 ENSG00000224157 DDR1 TCF19 CCHCR1 ENSG00000255726 PRRC2A ENSG00000289375 CSNK2B GPANK1 CLIC1 WHR1
DXO HLA-DRA HLA-DQB1-AS1 PSMB9 TAP1 HLA-DMA ENSG00000248993 BRD2 AL645941.1 RGL2 ENSG00000289100 LINC00336 UQCC2 CPNE5 TREML2 AL160163.1 HSP90AB1 RPL36P10 CYP39A1 SLC25A27 C6orf141 LMBRD1 ENSG00000262803 IRAK1BP1 PHIP
AL356776.2 SNHG5 ENSG00000287789 MANEA MANEA-DT PRDM1 ENSG00000289020 ENSG00000272476 ENSG00000287044 SESN1 CD164 AL359711.2 CDK19 DSE CALHM4 ZUP1 GJA1 HEY2 NCOA7 L3MBTL3 ENSG00000200895 ENSG00000219532 ENSG00000280155 VNN1 SLC18B1
BCLAF1 LOC124901408 ENSG00000237499 LINC01625 ENSG00000288714 AIG1 UTRN AL023806.1 ENSG00000289851 GINM1 LRP11 RAET1K DCPH1 RMND1 ENSG00000289830 ERMARD EIF3B AIMP2 SNORA80D AC004879.1 COXFA4 AC007029.1 CDCA7L ENSG00000289109 CYCS
CBX3 HNRNPA2B1 HOXA5 CREB5 ENSG00000227014 MTURN GGCT RN7SL505P RNU6-565P MPLKIP SUGCT AC013436.1 CCM2 CCT6A PSPH SBDS AUTS2 SBDSP1 ENSG00000242073 POM121C STYXL1 MDH2 LINC03009 AC004921.2 CACNA2D1
DMTF1 DMTF1-AS1 CROT TP53TG1 ENSG00000273623 ENSG00000276185 SDHAF3 ASNS LMTK2 PMS2P1 ENSG00000272752 ENSG00000290682 GNB2 LRRC17 ENSG00000242154 IMMP2L FOXP2 MIR3666 TES AC084864.1 CPA4 KLF14 LUC7L2 TRBV13 TRBV29-1
CNTNAP2-AS1 LONRF1 PCM1 RHOBTB2 SLC25A37 ADAM28 TRIM35 NUGGC LOC107986935 LINC02099 AC067817.1 POLB RGS20 LYPLA1 AC018607.1 ENSG00000287301 STAU2 PEX2 ENSG00000288756 MRPS28 PARAIL LOC105375635 FLJ46284 AC084346.1 FSBP
ENSG00000254079 RNU6-914P NIPAL2 VPS13B VPS13B-DT POLR2K RNF19A ENSG00000253217 YWHAZ AZIN1 ENSG00000253320 ENSG00000289653 ATAD2 ENSG00000250727 PVT1 MIR1204 ENSG00000229140 MIR5194 LOC124902026 ST3GAL1 ENSG00000261220 ZFAT ENSG00000289405 ENSG00000280326 PTP4A3
KANK1-AS1 JAK2 PLGRKT CD274 PDCD1LG2 NFIB PSIP1 ACER2 ENSG00000276667 FOCAD MTAP ENSG00000264545 RN7SKP24 FANCG ENSG00000287287 CREB3 TLN1 MIR6853 CLTA DCAF10 FRG1HP ENSG00000289159 UBQLN1 UBQLN1-AS1 PRXL2C
ZNF782 SLC44A1 ENSG00000289227 TAL2 SUSD1 ENSG00000225513 AL138895.1 RBM18 MRRF ZBTB6 NEK6 DENRP4 SET ENSG00000179082 ENSG00000288924 RAPGEF1 LOC124902301 LOC105376314 CD99 ARSL PNPLA4 ENSG00000285679 MSL3 TLR7 ENSG00000288817
DMD DDX3X ENSG00000270069 ENSG00000279155 KDM5C RN7SL648P RNU6-867P CYSLTR1 MORF4L2 ENSG00000231154 PLS3 KLHL13 CUL4B MCTS1 RTL8B RTL8A FHL1 MTM1 ZFY TBL1YP1 TNFRSF18 SDF4 B3GALT6 MRPL20 ATAD3B
SSU72 SSU72-AS1 AL590822.1 TNFRSF14 ENSG00000238164 ENSG00000289610 LRRC47 ACOT7 AL031848.2 NOL9 TAS1R1 PARK7 ERRFI1 ENSG00000238290 EIF2S3P1 LOC124900441 H6PD BX323043.1 PIK3CD PIK3CD-AS1 CTNNBIP1 LZIC NMNAT1 AL357140.2 UBE4B
TARDBP SRM RNU5E-4P PRDM2 TMEM51 TMEM51-AS1 PLEKHM2 ENSG00000224321 FAM131C AL451042.1 BX284668.6 ENSG00000290122 RNU4-28P MUL1 MIR6084 EIF4G3 ENSG00000236216 ENSG00000228823 USP48 KDM1A TEX46 LOC107984928 HMGCL CNR2 IFNLR1
RCAN3 RCAN3AS AL445648.1 SYF2 AL031432.4 TMEM50A AL031280.1 MTFR1L AL020996.1 PAFAH2 CD52 PIGV SLC9A1 RPL18AP5 STX12 AL020997.2 EYA3 SESN2 SNHG12 ENSG00000229388 SNRNP40 ZCCHC17 ENSG00000284543 PEF1 ENSG00000235790
AC114488.3 DCDC2B LCK ZNF362 ENSG00000236274 CLSPN TRAPPC3 THRAP3 LSM10 INPP5B UTP11 NDUFS5 PPIEL ENSG00000272145 AC093151.8 YBX1 ENSG00000285728 IPO13 ATP6V0B ENSG00000285649 SLC6A9 RPS8 SNORD46 AL592166.1 SNORD55
TESK2 ENSG00000288208 TMEM69 CYP4X1 STIL LOC105378710 EPS15 NRDC SSBP3 ENSG00000231095 ENSG00000260971 OMA1 AL035411.3 LOC101926907 LOC101926964 NFIA KANK4 USP1 DOCK7 DOCK7-DT MIR6068 PGM1 ROR1-AS1 LINC01359 JAK1
ENSG00000288804 GNG12-AS1 ANKRD13C ANKRD13C-DT LRRIQ3 FPGT FPGT-TNNI3K CRYZ TYW3 RABGGTB SNORD45C PIGK ENSG00000289212 ZZZ3 USP33 NEXN-AS1 AL353651.1 LINC01781 AL035706.1 RPF1 SPATA1 GNG5 SSX2IP BCL10 ENSG00000223653
ODF2L SELENOF KYAT3 RBMXL1 LRRC8B AL596214.1 LOC128092251 LRRC8D ZNF326 ENSG00000228175 ZNF644 RPL5P6 AC104836.1 RPL5 ENSG00000289544 TLCD4 TLCD4-RWDD3 DPYD-AS2 DPYD RTCA ENSG00000224616 EXTL2 AC104506.1 VAV3 STRIP1
LOC105378895 RAP1A WNT2B ST7L PHTF1 PTPN22 HIPK1 HIPK1-AS1 NRAS SIKE1 WARS2 WARS2-AS1 PHGDH RNVU1-14 AC245014.3 LIX1L CCT8P1 ACP6 RNVU1-22 RNVU1-21 MIR5087 H2AC20 H2BC21 CIART ENSG00000289041
RPRD2 GOLPH3L CTSS ANXA9 RNU6-884P GABPB2 CDC42SE1 AL450992.3 S100A4 GATAD2B LOC101928059 UBAP2L LTAP1 HAX1 RNU6-239P ATP8B2 IL6R-AS1 PYGO2 ENSG00000271380 FLAD1 EFNA1 SLC50A1 FDPS MSTO1 AL353807.2
GON4L LAMTOR2 UBQLN4 BGLAP TSACC CCT3 GPATCH4 HAPLN2 MRPL24 PRCC FCRL1 TAGLN2 DCAF8 COPA NCSTN CD84 AL121985.1 DEDD UFC1 PPOX ENSG00000290115 AL592295.4 AL592295.5 UHMK1 TMCO1
ENSG00000224358 SLC19A2 Z99572.1 KIFAP3 MIR199A2 PIGC Z97198.1 DARS2 CENPL RC3H1 RC3H1-DT ENSG00000231378 CACYBP LOC105371622 KIAA0040 ENSG00000260990 C1orf220 ENSG00000232750 AXDND1 CEP350 AL353708.1 RPS24P5 ENSG00000230124 GLUL DHX9
ENSG00000287808 LAMC1 SMG7 SMG7-AS1 NCF2 ARPC5 ENSG00000289581 TSEN15 NIBAN1 SWT1 TRMT1L TPR ODR4 RGS2-AS1 RGS13 GLRX2 AL138778.1 AC105941.1 DDX59 DDX59-AS1 TNNI1 LGR6 RNU6-89P MYBPH ATP2B4
RNU6-418P NUCKS1 ENSG00000285417 AC244034.2 DYRK3 DYRK3-AS1 IL20 CR2 CR1 LINC00467 ENSG00000287033 LPGAT1-AS1 PPP2R5A PACC1 ENSG00000213036 TGFB2 ENSG00000232480 LYPLAL1 DUSP10 TAF1A TAF1A-AS1 BROX AIDA DEGS1 ENSG00000289962
SRP9 H3-3A ENSG00000234478 ACBD3 COQ8A LINC01641 ZNF678 H2AC25 H2BC26 H2BC27P RN7SKP276 LOC124904546 SPRTN EXOC8 LINC01132 RBM34 ENSG00000289114 TBCE LOC124904559 MTCYBP14 HEATR1 MTR RPL35P1 LOC105373223 SDCCAG8
CEP170 ZBTB18 RNU6-947P DRC8 ENSG00000272195 CNST ENSG00000235021 AL591848.4 ZNF669 ENSG00000286747 PGBD2 AL139280.2 RNU6-163P TASOR2 RPL32P23 ENSG00000212743 ENSG00000230121 CELF2 ENSG00000230322 PROSER2 SEPHS1 ENSG00000289585 CDNF HSPA14 MSANTD7
MEIG1 VIM CACNB2 ARL5B MLLT10 DNAJC1 ENSG00000232497 ENSG00000236777 AL158211.2 PIP4K2A OTUD1 AL512603.2 KIAA1217 ENSG00000228667 PDSS1 SELENOOLP ENSG00000279212 ANKRD26 ACBD5 AL160291.1 ENSG00000232624 LOC124902571 LINC02644 ENSG00000237797 ENSG00000290535
SEPTIN7P9 BMS1 HNRNPF LINC00841 PARGP1 TIMM23 WDFY4 C10orf71 ENSG00000226389 CSTF2T IPMK CDK1 ARID5B ZNF365 ENSG00000285837 SIRT1 HERC4 CCAR1 DDX50 LRRC20 UNC5B-AS1 PSAP DDIT4 DDIT4-AS1 MICU1
P4HA1 CFAP70 ANXA7 PPP3CB PPP3CB-AS1 MYOZ1 RNA5SP320 ZSWIM8 CAMK2G ADK NDUFA8P1 KAT6B VDAC2 AC010997.3 KCNMA1-AS2 POLR3A AL512662.2 ENSG00000235924 SH2D4B CERNA2 BMPR1A KIF20B AL157400.3 HHEX NOC3L
ENTPD1-AS1 AL136181.1 ZFYVE27 NKX2-3 SLC25A28 BLOC1S2 HIF1AN POLL DPCD AC010789.2 ARMH3 PPRC1 CUEDC2 C10orf95-AS1 TRIM8 ENSG00000166272 RNU6-1231P AS3MT LOC124902567 SH3PXD2A STN1 SFR1 GSTO2 ENSG00000228261 SHOC2
BBIP1 GPAM ACSL5 ZDHHC6 VTI1A NRAP CACUL1 EIF3A ENSG00000289126 PRDX3 ENSG00000234569 INPP5F MCMBP TACC2 AC063960.2 ENSG00000232334 RPS27P18 LINC01164 TUBGCP2 ZNF511 AC136475.3 IFITM1 LRRC56 IRF7 ENSG00000229671
FAM86GP ART5 ART1 AC090587.2 OR51A7 MRPL17 ENSG00000291143 NLRP10 TMEM9B ENSG00000254860 DENND5A IPO7 AC132192.1 LOC124902827 AMPD3 RNF141 IRAG1-AS1 CTR9 LOC124902629 ENSG00000289919 USP47 LINC02547 COPB1 AC009869.1 C11orf58
SERGEF HPS5 GTF2H1 TSG101 ENSG00000289499 E2F8 FANCF BBOX1 ENSG00000271332 ARL14EP ARL14EP-DT EIF3M TCP11L1 ENSG00000254537 LINC02722 LINC02760 API5 TTC17 AC087276.2 AC068205.2 HSD17B12 PRDM11 LINC02716 ATG13 HARBI1
ARFGAP2 PACSIN3 SPI1 KBTBD4 NDUFS3 TIMM10 MED19 TMX2 TMX2-CTNND1 SELENOH ENSG00000254732 LPXN GLYATL1-AS1 MRPL16 MS4A6A MS4A4A TMEM109 TMEM109-DT VWCE CPSF7 SDHAF2 ENSG00000256591 TMEM258 FEN1 MIR611
FADS3 FTH1 ENSG00000279491 AP003064.2 TUT1 ENSG00000255508 ROM1 EML3 SNORA57 CSKMT ENSG00000255432 C11orf98 LBHD1 UQCC3 BSCL2 TTC9C TAF6L AP001160.2 WDR74 RNU2-2 SLC3A2 SNHG1 SNORD28 SNORD25 SNORD27
SNORD26 COX8A ENSG00000256100 OTUB1 TRPT1 NUDT22 FKBP2 LOC114841035 PPP2R5B MAJIN SNX15 SAC3D1 ENSG00000254455 CDC42EP2 LOC105369344 NEAT1 MIR612 OVOL1-AS1 MUS81 CFL1 SART1 AP006287.2 RAB1B ENSG00000254762 CD248
B4GAT1 B4GAT1-DT ZDHHC24 ACTN3 SYT12 KDM2A ANKRD13D FAM86C2P KMT5B PPP6R3 ANO1 AP003555.2 RPS3AP41 FAM86C1P ENSG00000291186 ARAP1 STARD10 ATG16L2 FCHSD2 RAB6A PAAF1 COA4 DNAJB13 UCP2 AP003717.4
LOC100421622 RPS3 SNORD15A AP002815.1 SERPINH1 LINC02757 RNU7-59P RSF1 AAMDC KCTD14 ALG8 KCTD21-AS1 NARS2 ANKRD42 ANKRD42-DT LOC101929104 FAT3 SLC36A4 ENSG00000279684 AP002383.2 CCDC82 JRKL CEP126 ANGPTL5 ENSG00000270868
TMEM123 LOC102723838 MMP10 WTAPP1 ENSG00000254987 CASP5 CASP1 AP003173.1 CWF19L2 CUL5 AP003307.1 ACAT1 AP002433.1 NPAT ENSG00000254730 FDX1 LOC100132078 CFAP68 FDXACB1 ENSG00000258529 DLAT IL18 RPS6P16 ZW10 RNU6-1107P
AP002755.1 RBM7 C11orf71 ENSG00000255663 NXPE1 ENSG00000252870 CEP164 AP000892.1 ATP5MG AP001267.1 ENSG00000285827 CXCR5 CENATAC ENSG00000255121 VPS11 LOC124902769 DPAGT1 ENSG00000289124 NLRX1 USP2-AS1 TLCD5 SC5D HSPA8 AP000926.2 STT3A
ENSG00000149557 CHEK1 ENSG00000288907 ST3GAL4 GSEC ZNF123P ZBTB44-DT ZBTB44 JAM3 NINJ2 ENSG00000256837 ENSG00000203648 ITFG2 ENSG00000242444 KCNA6-AS1 RPL31P10 NCAPD2 MRPL51 GAPDH ENSG00000255966 ING4 AC125494.1 ZNF384 ENSG00000289303 COPS7A
AC125494.3 ENSG00000288814 LRRC23 ENSG00000285142 NECAP1 ENSG00000279865 ENSG00000256661 A2M LOC374443 LOC105369728 ENSG00000291107 CD69 TMEM52B OLR1 KLRK1-AS1 MAGOHB LOH12CR2 GPRC5A GPRC5D EMP1 RN7SKP134 ERP27 ENSG00000255727 PTPRO STRAP
EPS8 DERA LMO3 PYROXD1 LDHB ENSG00000285854 SOX5 CENPUP2 DNAI7 ETFRF1 KRAS ENSG00000271418 STK38L KLHL42 MANSC4 AC009511.2 FAR2-AS1 DDX11 DDX11-AS1 AMN1 AMN1-AS1 ENSG00000252204 RPLP2P4 RESF1 DNM1L
ENSG00000257643 MTND1P24 MTND2P17 AC012038.1 TWF1 AC009248.2 SCAF11 SLC38A1 PCED1B-AS1 LOC124900322 MIR4494 RPAP3 ENSG00000257433 HDAC7 ARF3 ENSG00000272822 AC011603.3 PRKAG1 KMT2D MCRS1 PRPF40B RACGAP1 RNU6-1273P DAZAP2 ATG101
CSAD ZNF740 MYG1 PRR13 ENSG00000257379 TARBP2 AC023509.3 AC076968.1 ZNF385A TESPA1 ORMDL2 SARNP DNAJC14 TMEM198B RAB5B PA2G4 MYL6 MYL6B-AS1 RNF41 SPRYD4 RNU6-343P PTGES3 AC026120.3 STAT6 ENSG00000258830
LOC124902947 ARHGAP9 METTL1 EEF1AKMT3 ENSG00000257921 ENSG00000257953 CTDSP2 ENSG00000257146 MON2 MIRLET7I LINC01465 MIRLET7IHG AC048341.2 TBK1 ENSG00000280320 LEMD3 LOC124902953 MSRB3 AC073530.1 CAND1 LINC02420 ENSG00000251301 NUP107 LOC100507250 CPSF6
MYRFL CNOT2 PRANCR PTPRB FAABTP GLIPR1 OTOGL SLC6A15 TMTC3 CEP290 AC010201.3 ENSG00000139323 POC1B-GALNT4 ENSG00000257725 LINC01619 BTG1 ENSG00000245904 ENSG00000205056 PLEKHG7 AC138123.1 NUDT4 CRADD NR2C1 METAP2 LINC02410
AMDHD1 CCDC38 HAL ENSG00000257878 LTA4H RN7SL88P TMPO TMPO-AS1 IKBIP UTP20 ARL1 AC063948.1 GNPTAB RPL9P24 WASHC3 NT5DC3 ENSG00000257327 ALDH1L2 WASHC4 ENSG00000257119 PWP1 CORO1C ALKBH2 UNG KCTD10
UBE3B ARPC3 GPN3 FAM216A VPS29 RAD9B ENSG00000278993 ENSG00000229186 HECTD4 OAS1 SLC8B1 TBX3 MED13L AC084291.1 PEBP1 RAB35 RAB35-AS1 GCN1 COQ5 RNF10 LOC128071547 KDM2B LINC02985 VPS33A ENSG00000256861
ENSG00000289831 RSRC2 KNTC1 CDK2AP1 ENSG00000286092 AC068790.4 AC068790.7 ENSG00000178882 UBC MIR5188 GLT1D1 ENSG00000279650 ENSG00000256810 SFSWAP POLE ANKLE2 GOLGA3 ZNF140 ZNF268 IFT88 LOC105370103 EEF1AKMT1 SAP18 LOC124900339 SKA3
MRPL57 MICU2 TNFRSF19 SPATA13 MTMR6 AL160035.1 MTIF3 ENSG00000289827 LNX2 ENSG00000186184 GSX1 PAN3 ENSG00000261485 AL161893.1 UBE2L5 AL353648.1 TEX26-AS2 ENSG00000237637 BRCA2 ZAR1L RFC3 NDE1P2 ALG5 EXOSC8 UFM1
LINC00571 FREM2 MORF4L1P4 NAA16 VWA8 VWA8-AS1 ENSG00000237263 ENSG00000271216 SMIM2-AS1 AL138963.4 COX4I1P2 ENSG00000205105 AL359880.1 ITM2B ENSG00000287599 PHF11 KPNA3 AL136301.1 TRIM13 AL137060.3 ENSG00000176124 RNASEH2B RPS4XP16 INTS6-AS1 WDFY2
DHRS12 ENSG00000231856 NEK5 ENSG00000290856 ENSG00000250299 ENSG00000273784 SUGT1 SUGT1-DT DIAPH3 TDRD3 BORA MZT1 KLF12 TBC1D4 UCHL3 ENSG00000261553 CLN5 ENSG00000283208 FBXL3 AC001226.1 RBM26 RBM26-AS1 MIR18A MIR19A MIR17
ENSG00000289204 GPR180 MBNL2 CLYBL GGACT COL4A2-AS1 PRECSIT ARHGEF7 TUBGCP3 AL137002.1 CUL4A LAMP1 ADPRHL1 ENSG00000233695 UPF3A CHAMP1 PARP2 AL355075.4 RPPH1 OSGEP APEX1 ENSG00000259060 METTL17 METTL3 TRAV9-2
ENSG00000276428 TRAV36DV7 TRDJ4 TRDJ2 TRAJ53 TRAJ50 TRAJ49 TRAJ31 TRAJ17 ENSG00000280129 C14orf93 PSMB5 ACIN1 IPO4 AL136295.17 GMPR2 NEDD8 NEDD8-MDP1 CIDEB LTB4R LTB4R2 HEATR5A HEATR5A-DT RNU6-7 AL161665.2
BAZ1A SRP54 ENSG00000258704 AL133304.2 GEMIN2 FBXO33 LOC105370460 FKBP3 FANCM MIS18BP1 DNAAF2 POLE2 RN7SL3 ENSG00000289531 SAV1 ENSG00000289866 GNG2 AL163953.1 RPS3AP46 BMP4 GMFB AL355073.1 LINC02284 AL161757.2 AL161757.3
AP5M1 EXOC5 CCDC198 DHRS7 WDR89 LOC105370532 ZBTB25 ZBTB1 AL359232.1 RN7SL108P ENSG00000258957 TTC9 TTC9-DT ENSG00000259115 SIPA1L1 ZFYVE1 RBM25 ENSG00000258813 ACOT2 MIR4505 COQ6 FAM161B NEK9 AL049780.2 ANGEL1
ENSG00000288762 AC007686.4 ENSG00000289347 LINC02288 SNW1 SLIRP-OT1 CEP128 AL049775.2 LINC02316 AL359237.1 GPR68 ENSG00000258446 CCDC88C-DT TRIP11 SLC24A4 BTBD7 UNC79 AL133467.2 TCL1A ATG2B GSKIP VRK1 EVL WARS1 WDR25
LOC124903422 AL137779.1 ZNF839 ENSG00000259374 MIR4710 PLD4 TEX22 IGHV3-32 IGHV3-71 IGHV7-81 ENSG00000279628 DPH6 DPH6-DT ENSG00000259380 LOC105370777 SRP14 BMF CCDC9B KNSTRN CCDC32 KNL1 RAD51 RAD51-AS1 C15orf62 NDUFAF1
TYRO3 MGA MIR626 RNU6-554P MFAP1 B2M PATL2 AC051619.7 GATM AC025580.3 AFG2B ENSG00000259354 LOC124900354 CEP152 ENSG00000259700 GABPB1 ENSG00000244879 GABPB1-IT1 ENSG00000273674 AP4E1 AC073964.1 MAPK6 LEO1 ENSG00000289025 AC023906.2
RSL24D1 LIPC ADAM10 ENSG00000286897 SLTM RNF111 RNU6-212P MYO1E ENSG00000273721 ENSG00000259466 TPM1 PPIB PIF1 DPP8 MAP2K1 ZWILCH RPL4 ENSG00000259246 SMAD3 C15orf61 IQCH-AS1 FEM1B ENSG00000289525 PARP6 BBS4
HIGD2B ADPGK NPTN STRA6 CCDC33 AC090826.2 ARID3B PPCDC IMP3 AC105020.6 ISL2 AC090181.2 TSPAN3 HMG20A PEAK1 DNAJA4 PSMA4 RASGRF1 ENSG00000287408 ST20-MTHFS ENSG00000259642 ENSG00000288604 ENSG00000277782 IL16 ENSG00000286488
WDR73 PDE8A MRPS11 MRPL46 ISG20 FANCI TICRR MIR5094 NGRN MAN2A2 UNC45A VPS33B VPS33B-DT AC068831.6 ENSG00000284946 SLCO3A1 ENSG00000289200 RGMA ENSG00000288991 ENSG00000258754 ENSG00000280304 NR2F2 ARRDC4 SYNM ENSG00000259475
LUC7L DECR2 RAB11FIP3 METTL26 CIAO3 PERCC1 MAPK8IP3 ZNF598 ECI1 MIR6768 ATP6V0C ENSG00000259784 KCTD5 ENSG00000279901 HCFC1R1 THOC6 TFAP4 DNAJA3 AC012676.3 HMOX2 NMRAL1 MGRN1 ALG1 NAGPA ENSG00000140650
TMEM186 USP7-AS1 CIITA MIR193B NTAN1 NDE1 MARF1 MIR484 SMG1 ENSG00000260352 ENSG00000260430 IQCK LOC107984888 UBFD1 EARS2 PALB2 DCTN5 SGF29 AC020765.2 SH2B1 AC133550.3 RABEP2 CD19 ENSG00000290680 QPRT
SPN C16orf54 AC009133.3 KIF22 CDIPT CDIPTOSP AC120114.2 HIRIP3 INO80E ALDOA AC093512.1 PPP4C TBC1D10B ZNF771 DCTPP1 SEPHS2 ZNF747 ZNF747-DT ENSG00000261459 ZNF764 ZNF688 AC002310.2 SRCAP SRCAP-AS1 PHKG2
MIR762HG MIR4519 FBXL19 FBXL19-AS1 ORAI3 ENSG00000261487 VKORC1 ENSG00000280160 AC009088.2 AC074050.2 CLUHP3 ENSG00000259874 SIAH1 AC007610.2 AC106742.1 HERPUD1 AC012181.2 CCDC102A CFAP20 ENSG00000260927 GINS3 AC009118.2 ENSG00000260650 ENSG00000262691 ATP6V0D1
ATP6V0D1-DT GFOD2 NUTF2 NIP7 COG8 CYB5B AC009127.1 DHX38 TXNL4B PSMD7 PSMD7-DT GLG1 ZNRF1 ADAT1 NUDT7 AC040169.3 RN7SL381P LOC100422319 MAP1LC3B KLHDC4 DBNDD1 ENSG00000235361 YWHAE MYO1C PITPNA
PRPF8 AC130343.2 MIR22HG RPA1 SMYD4 AC099684.3 MNT ANKFY1 PFN1 SCIMP GABARAP ENSG00000279641 ELP5 CTDNEP1 EIF5A TMEM102 MPDU1 MPDU1-AS1 WRAP53 TP53 ENSG00000288993 CTC1 AC135178.4 GAS7 AC005277.2
COX10 COX10-DT SNHG29 ENSG00000277108 SNORD49A AC055811.3 COPS3 AC020558.2 PEMT AC020558.1 DRG2 SHMT1 LOC124904114 USP22 ENSG00000289453 ENSG00000265453 LINC03146 KSR1 MYO18A NUFIP2 ENSG00000264031 AC104996.1 CPD AC127024.2 ADAP2
MIR4724 AC004253.2 UTP6 ENSG00000277511 ZNF207 MIR632 CCT6B ZNF830 SLFN12L TAF15 AC015849.2 ZNHIT3 ENSG00000275613 AC243654.3 MRPL45 PIP4K2B RDM1P5 MED1 LOC105371773 KRTAP2-3 KRTAP4-5 KRTAP16-1 ENSG00000278954 EIF1 ODAD4
CNP DHX58 STAT3 HSD17B1-AS1 PSMC3IP AC067852.5 AC100793.2 VPS25 RNU6-287P RPL27 BRCA1 NBR2 TMEM101 ATXN7L3 AC003043.1 FZD2 DBF4B DCAKD HEXIM1 AC142472.1 HEXIM2 ENSG00000224505 PLEKHM1 KANSL1 KANSL1-AS1
AC002558.2 ENSG00000263293 ATP5MC1 FAM117A KAT7 ENSG00000278963 AC005920.1 AC005920.3 MBTD1 AC106858.1 AC015813.4 SRSF1 ENSG00000266086 RNF43 SEPTIN4-AS1 RNU6-518P MIR301A VMP1 PTRH2 RNU6-450P HEATR6 ENSG00000267416 BRIP1 INTS2 METTL2A
